Transcription factor: Su(z)12
Organism: Drosophila melanogaster
Source: TFLink, small- and large-scale evidence

Targets (1492):
xmas brk Lnk CG32017 whd CG14244 CG15097 BcDNA.GH07921 CG33555-RA CG34164 CG42699 Rpn13 Hil CG11444 bin3 RhoU Spc25 oys Naxe Khc-73 Mocs2B snRNP-U1-C Irc CG11537 CG5885
CG42258 l(1)G0289 CLIP-190 Ppa CG14351-RA mRpS26 tinc jumu Rab11-RB cic CG32700 Trf2 Ubi-p63E pum glec CG10602 CG8366 Gale CG33298 stet comm2 Cht2 l(3)82Fd-RN Pnn CG33111
TMS1-RA hth Itpr Fer1HCH-RB Baldspot CG3253 MESR4 CG11030 alien gw Snx27 CG42245 MESK2 tun IP3K1-RA kst Pvr Awh CG13087-RA CG31381 Tep3 pes drongo Nrt Wnt5
Vha16-5 sowah SKIP Cpsf160 mtgo Ciz1 Sec63 Dsp1 RhoGAP1A twz disco drongo-RC p8 dgt3 Cip4 CheB93b eIF4G2 CG34021-RA AQP mthl5 Dic1 CG8003 IM18 stx wkd
Sema1a c12.2 CG34021 CG14762-RA eIF3l PhKgamma grh pkaap nuf bi beat-IIIc Nedd4 CG33960-RB FASN1 RpL8 Smyd4-4 cpa hfp CG16799-RA CG13506 CG31064-RE Rok CG15025 eIF4G1 CG33484-RA
Agpat4 mfas Pfdn6 KP78b rho Alh erm gol Srp14-RB sns-RA Asator mRpS6 enok-RA CG9896 Hr39 CG32306-RD tkv dpy CG34347 trh Reck CG5715 numb CG17636-RA Myo31DF
CSN3 Mrp4 Nf-YA CG6420 CG2924 GstE12 CG31038 modSP dmpd PlexB CG8034 lawc HGTX psidin CG5087 Ggamma1 PAN3 CG11964 CG13917 CG14207-RA CG31064 ro Sgt1 lama Sc2-RA
spri Zcchc7 Vti1b CG17646 Pli Rad23 CG13300 CG15141 CRIF nonA CG8908 stan ATPCL Dg CG6788 Mnr Mur11Da Ih dpr2 B52 CG5953 Vha16-1 ubl itpl2 CG32473-RA
Su(z)12 Cortactin Cirl RpL18A betaTub97EF eEF5 Spn88Eb poe sob shi CG6040 Men-b MED25 H15 gsb CG6154 CG31493 Sod3 CG1677 CG18135-RA C15 GLS Mondo CG10011 Axs
Glycogenin-RB Nuak CG12929-RB Fim-RD IP3K1 Rtnl1 myo CycA La ems Atpalpha CG3364 SNRPG CG33170-RA mad2 FER CG32647 dpr1 CG12214-RB kibra siz CG12290 shn-RC PMCA Trp1-RB
Smg5 cpo Psa dar1 Prp16 bor Elp6 Vps39 Hcf sd CG9171 bmm RpL10 Fer1HCH Col4a1 msl-3 Gp150 vkg Tdrd3 tei CG8526 CG13085 Fbxl7 CG3036 mspo
disco-r smg Poxm l(1)G0469 trn-RA Prosalpha7 SC35-RB Kdm2 Ziz Abd-B CG31381-RA CadN unpg scro skpB-RA mri GlcAT-S wmd CG7920 Jarid2 scyl tal-AA CG3309 S CG1146
Dscam1 dbeta3GnT zormin Con RpL29 Psa-RA CG9331 oc SamDC CG12128-RA Wdr62 fbp CG33047 ire-1-RC Rab11 CG42402-RA CG33203 wgn lola mub Nrg Doa DCTN4-p62 Tsp42Ea CG13896
CG4678 osi olf413 Lsd-2 ps pdm2 trem GEFmeso gcm2 alpha-Man-IIb lace Ubc6 jing Crk MYPT-75D CG13088-RA Taf7 Tsp66E shg ImpL2 Taldo eIF4E1 msi-RB itpl1 CG6785
Sdb RpL11 ND-SGDH CG11049-RE pros Alp12 CG14990-RA CG17746 mRpL47 Ufsp1 dp-RC CG31522-RD zfh2 fd102C l(3)82Fd-RQ slow nub CG42238-RA CG32194 ken CG8036 Pep GILT1 Alhambra CG6310
CG9216 D2hgdh frtz Doc3 CG14450-RA Gdh app CG40451-RA sca CG43759 boca BBS1-RA Pak3 Taf8 PhKgamma-RA CG33144 Zip102B RhoGEF64C Vsx2 Trp1 CG14253 dap ATPsynbeta koko-RF Rgl
Axs-RB kuz E(bx) Adar ckn Pgk IKKepsilon run CG9480 CG8001 CG17292 mura-RC kmr CG16751 Rpn1 Gdap2 Mmp2 RpL3 toy CG14478 fax dally Meics CG32626-RD fas
Trim9 CG12708 G9a RpL10Ab msi HERC2 Cnx14D did fra-RA fz2 l(3)82Fd-RG CG5946 Sesn CG13800-RA mwh DopEcR dlp brat phtf emc mid pyd-RJ CG11071-RA tal-1A haf-RA
klar Kr-h1 CG7460 roq ec fwd Bacc Dna2 CenG1A Bet3 Apc fkh Duox CG10479 sloth2 Hml EloB osp koi-RA CG17124 CG31038-RC haf TAF1B cv-2 otk
MED21 Srg3 CG33632 Parg CG11883 CG18135-RC nrv1 Toll-6 BBS1 CG1416 Ero1L CG7744 Adhr ACSL1 CycB RhoL Src64B pyr Prosalpha3 grp CG32473-RB CG10098 Pten CG9016 Sfmbt
tant CG3735 Fdh CalpA InR otp N CG31626-RB CG32301-RC CG9467 otk2 Pcif1 Rsbp15 CG2852 ptc Oatp74D CG6001 comm CG10283 CG11597 Sxl unc-4 Swip-1 CG12730 CG31279-RB
Dyrk3 sktl nuf-RB Fim-RC chrb Ripalpha Fas2 CG46311 cal1 Myd88 CG4238 pan Polr2J Gbs-70E Thd1-RA CG11275 inv Obp99b Jasper brwl RpS12 Trx2 CG42747 ast Pfdn5
shot CG31125 Nost RpS5a Fuca PIG-L RpL38 D sba CG1806 tacc-RE gus Atx2 bug cindr chico Ugt302C1 Sox102F sdk MCU CG42388-RF Dok how LanB2 CG31808-RC
CG12950-RA Hsp67Bc CG12863-RA Klp98A dnr1 trn sdt Uch-L5 CG32982 Ntf-2 TfIIA-S pigs Irk3 CG34022-RA Nipped-B CG32301 Doc1 EMC5 CG4049 CG11076 mld-RA TM9SF3 tko RpL7-like CG9674
Optix CG13484 CG13895 fok ush CG18135-RD svp RpL15 Cyp6a20 fd96Cb mthl10 luna CG33465 stv rumi Spn42Da CG31637 AnxB9 E23 Ip6k Drgx CG15514 Cad96Ca PPP4R2r Sox21b
sns EcR iPLA2-VIA PRL-1 Unc-115a CG33453 sesB nerfin-2 18w Su(z)2 tai aralar1 Dup99B RpS10a koi CG42354 Vha100-2 tkv-RC Sarm srp Psa-RC FucT6 anne drn sim
ab Fas3 Ih-RF CG14755-RA DUBAI CG33232-RA Nadsyn COX7AL2 Pdk1 ey BcDNA.GH03108 Ac76E tsl Bulli mnb CG12299 plum CG33635-RA B-H1 CG14965 Hrb87F ppk29 Dhod Ubx Nup93-1
Clbn miple2 CG7656 CG9008 Mocs1 Tim17b1 SC35 toc-RF CG14762 Scr tlk-RC Pvr-RA SoxN jar CG16936-RA CG17646-RA imd Dif Prosbeta7 CG3902 CG5445 Calr CG31998 CG5455 CG8617
Inx3 trol CG32066 CG12991 fra Cln7 Snoo-RD Stat92E Pits CG2790 Cerk Ntan1 CG32264-RF Naprt Pak Tollo unk RecQ5-RB Atox1 form3-RA mthl14 Lim1 CG42238 Ptp61F sdt-RB
BORCS5 Mocs2A Usp12-46 CG10973 ArgRS-m CG41099 pnt CG5828 ATPsynC CG31998-RA CG17625 CG33256-RA CG32264 scrib ND-B17 CG30051-RC ich ed CG34352-RA Samuel rau Alg1 chinmo CG3407 P58IPK
rhea-RA Traf4 Prosap kek5 Bruce step l(3)neo38 stl gs oaf XRCC1 CG11138-RC CG6833 pst CG2767 tai-RA MrgBP ITP CG32473-RC CG3655 Hs6st Snoo tna CG8861 Fas1
Tim17b CG44245 cora fw CG16799 CG1764 elav EndoGI Pax-RF CG14326 CG11872-RA Invadolysin CG31869 CG3625 be Tlk CG42663 GstS1 sgl Gyg cnn PQBP-1-RA Mpcp2 Sara Fim
yrt gcm Pef robo2 caup p38b pb CG8950 kni Rala tefu hbn CG5674 RhoGAP93B PAN2 neur sbb CG42245-RA Rtf1 CG12676-RA CG45263 Cyp9c1 B-H2 obst-B vari-RB
Jra CG12818 tweek eya RnpS1 Gclm gsb-n CG9743 Jon65Ai Pvr-RF trsn CG11136-RA CG11089 Eip75B Cdk2 nudC byn CG14664 CG11714 CG1671 CG8176 Ehbp1 sky Gpat4 ara
CG12772-RA edl CG31678 Nep2 Kr nclb Mnt Mbs-RA fs(1)h Lrch jvl Sgf29 Mkp3 Sema2b CG12851 CG12929-RA Dr rogdi Nxf3 CG32161 Cip4-RB asun yuri vas shn
CG42402 312 CG5439 Bruce-RA DIP-epsilon CG11293-RA CG11367 hh CG42402-RC raw mgl CG34339-RB CG2604 RpL7 Ant2 JhI-21 Eph Sec8 CrebB Glyp CG7985 tio sra CG6465 smp-30
cm CG34150 CaMKII CD98hc Asx Cadps CG11456 CG10283-RB Cad87A CG3744 hppy Cyp6a9 CG11537-RA Ncc69 rols for ss Df31 CG15404-RA fas-RA CG17681-RA Dp1 RpL31 UQCR-Q PQBP1
CG11523 Thor unc-5 rib CG31211 CG32264-RB Lmpt CG6398 B4 drongo-RE Mybbp1A Socs36E vari betaTub60D Sema5c Vsx1 mRpL34 cib Pax RpS3A g wun Rab30 Toll-7 CG5515
YME1L CG18135 Tep4 Nt5a CG11608 bbg CG2519 Mical Bin1 tutl Pdp ATPsynCF6 gek Pde11 Gycbeta100B Lrt fng CG9328 CG11870-RC Hacd2 Pka-R2 Reg-5 arr CG3038 Sfxn1-3
E3 PolA2 CG6094 Pde8 grn CG33120 ATPsynD Diap2 Nrx-IV Eh Sry-delta crp CG16833-RB CG11608-RA mirr pAbp pnr Sep4-RG CG5510 Spn Cyt-c-d LRP1 Cdc14 CG11034 slp2
Ubqn CG2865 form3 L CG32473 CG15082 Mbs sicily GstE11 ftz-f1 CG14830-RA sog flw CG33465-RB CG10332 LpR2 IntS6 CG6695 CG31279 vkg-RA mRpL13 SCaMC MEP-1 CG10581 Syx16
ras CG11597-RA apt fray CG12541 CG4598 beat-Ia Dad mamo asrij dl lz Vps33B CG6023 bowl RecQ5 bab2 Echs1 Rme-8 Anp32a CG30015 RtGEF CG16903 Tis11 rst
Galphai AnxB11 caps dro6-RA Ccdc85 RapGAP1 Msp300 nkd HDAC1 mbl CG6333 TER94 Gp150-RC Ih-RH E5 nahoda-RB CG5004 CG33170 CG9945 RpL36 Gbeta13F side-V CG8642 r2d2 pico
CG15365 mfr Spn-RA CG13654 SLC5A11 CG4174 Kdm3 tal-3A TAF1C-like Atg5 cdi-RA Fili-RC elB Kif3C CG8173 T48 tkv-RA gukh CG1607 plu sick cad tacc msn tna-RB
Sugb Ankle2 Eip63E CG10405 Fer2LCH REPTOR Chchd2 CG13912 CG4860 CG4596 Arl4 SP1173 rhea CG14450 CG15404 SWIP Tim23 croc CG1622 lobo CG15609-RE beat-Ia-RA crb prd nahoda
dve Eglp1 CG10184 ORF1 ZnT41F Ald1 ctp odd Chsy CG3164 Prx2 AMPKalpha Eph-RC TepIV-RA CG13893 mura tou corto CG33635 peb MAPk-Ak2 CheB93b-RA Try29F bnl Tl
Cipc CG4733 ogre CG9921 sgg CG42806-RB CG42353 sli Gli mol tud CG10555 c12.1 Tmem18 l(3)82Fd-RJ RpL26 Mio-RE ed-RA CG13625 Der-1 wg CG41378 cu Hsp83 RpS2
enok CG10147 lab CG42663-RB Bx l(2)k04810 mld SNF4Agamma CG9003 solo rdgBbeta mthl1 tay COX7C Ilp5 hid mew Sf3a1 Ire1 so Vps13D CG13088 CG15445 CG17454-RA nxf4
sprt gpp en Rme-8-RA Sin1 Ccdc114 CG11828 CG32521-RA Exn CG12863 aop Mvb12 spir CG31999 Rab35 Sp1 tin hang grsm LanB1 Slh Ten-m Ctr9 CG17321 HmgZ
drl Hrs NetB RpS29 CG14322 CG7029 cwo tapas CG11241 CG34346-RD Unc-76 UQCR-11 Fhos Cdep betaTub56D jog-RB smal CG9107 ps-RK AIMP1 l(3)73Ah baz Spf30 btsz TBPH
Tdg Regnase-1 mthl2 Pur-alpha CG4627 Vps13 vg Serinc CG41378-RA lbe kek4 CG14830 CG31123 RhoGAP68F Moe mlt alpha-Est9 Nup58 CG31626 CG11360 cdi Srp14 Grip71 Tpst RpS19a
CG31522 apt-RB Pino Abl Clic Hsp70Ba Septin4 CG3961 CG42524 Pgant9 CG32717-RA Dmtn cact AcCoAS Shrm TfIIS VhaSFD esg mfas-RG dnc SecS eRF3 RNASEK Rtnl1-RD levy
raskol CG2887 St3 ct grnd ATPsynO CG17385 Cad99C snRNP-U1-70K kra shd EDTP MED26 Sumo eyg-RA Trxr1 Polr2F tacc-RA Meltrin a Rab39 Sys1 CG16972 CG15561 Drsl6
ap CG42389-RG Top2 upd2 CG14990 CG15739 RN-tre shep KP78a Psf3 mfas-RO Vamp7 Doc2 RpS18 CG9436 noc Sobp bark CG13784 CG14207 CG12128 CG11790 Chpf CG31141 Hsp60A
klu Hsc70-4 Ubi-p5E spi sv Frl CG9915 Adk2 Fur1 spg mys Csp CG17636 heca CG3909 mfas-RK Alh-RI hts Sting Sc2 CG14664-RA vir-1 PolrMT CG9932 tgo
Cks30A bbg-RC Mob2 Svil Lac mab-21 btd pst-RE Cyp6u1 Syn1 dsx mfas-RJ CG14339 idc Pdcd4 Herp unc mam Gadd45 Ugt36D1 CG41623-RA TTLL4A SMC5 yem side-VII
eyg Mau2 qsm Rnf11 rpr CtsL1 CG9988 CG42286-RA Rubicon Btk Oseg2 RpS8 CG15528 CG32264-RE mamo-RC egr fz3 insc Ptp10D fz MESR4-RB CG8249 CG10026 retn Dfd
Sec13 l(3)82Fd-RM pyd AMPdeam bdg EMC1 pk CG12929 CG9167 melt Hayan Pgant5 CG43658 Rabex-5 dan twi BORCS6 CG2059 GstD1 yki Hsc70-3 CG34371-RA prage CG17323-RA Rbfox1
Fatp3 CG32782-RC kn CG17681 CG13698 spen Fili CG32541-RA SpdS Xrp1 rut ssp2 Ptx1 CG5001 Mov10 Atet SkpB CG17816 CG32100 CG4267 Gdi Lim3 CG17544 nrv2 toc
CG44325 Ten-a mtd 18w-RA cnc Glut4EF ced-6 drpr l(3)82Fd-RB tal-2A wun2 abd-A rdx Vha13 pdm3 CG5151 crc
